MAGEH1 (Homo sapiens): relations recorded in curated interaction databases

MAGEH1 interacts with APP (BioGRID) [PMID 21832049]; CDK5RAP2 (IntAct/BioGRID/HPRD) [PMID 16169070]; DYRK1A (IntAct) [PMID 35914814]; EID1 (BioGRID) [PMID 21364888]; EID2 (BioGRID) [PMID 21364888]; EID3 (BioGRID) [PMID 21364888]; ELN (IntAct/BioGRID) [PMID 21988832]; HMBOX1 (IntAct/BioGRID) [PMID 25416956]; HNRNPC (IntAct/BioGRID) [PMID 30021884]; KAT5 (IntAct) [PMID 32814053]; KPNA2 (BIND/IntAct/BioGRID/HPRD) [PMID 15383276]; LMO3 (IntAct) [PMID 32814053]; MOAP1 (IntAct/BioGRID/HPRD) [PMID 16189514]; NAP1L5 (IntAct/BioGRID/HPRD) [PMID 16169070]; NGFR (BioGRID/HPRD) [PMID 12414813, 21418516]; NSMCE4A (BioGRID) [PMID 21364888]; PIAS4 (BIND/IntAct/BioGRID/HPRD) [PMID 15383276]; PRKCA (IntAct) [PMID 32814053]; SETDB1 (IntAct) [PMID 32814053]; SH2B2 (IntAct/BioGRID) [PMID 32296183]; TADA3 (BIND/IntAct/BioGRID/HPRD) [PMID 15383276]; TNFRSF1A (BioGRID) [PMID 21418516]; TNIP1 (IntAct/BioGRID) [PMID 25416956]; TP53 (IntAct) [PMID 20227041]; TRIM41 (IntAct/BioGRID) [PMID 25416956].
MAGEH1 interacts with YWHAG (IntAct) [PMID 32814053]; ZSCAN9 (IntAct/BioGRID) [PMID 25416956].